Organism: Homo sapiens
Source: miEAA, NPInter mature

microRNAs (6):
hsa-miR-370-3p, hsa-miR-33a-3p, hsa-miR-665, hsa-miR-33b-3p, hsa-miR-582-3p, hsa-miR-299-3p

microRNA set: TRIM3
